Other semaphorin interactions
Homo sapiens, Harmonizome dataset Reactome Pathways 2024

Link: https://reactome.org/PathwayBrowser/#/R-HSA-416700
Set type: pathway
Association: protein-pathway associations from curated pathways
Measurement: association by literature curation

Genes (19):
CD72, ITGA1, ITGB1, PLXNA1, PLXNA2, PLXNA4, PLXNB3, PLXNC1, PLXND1, PTPRC, SEMA3E, SEMA4A, SEMA4D, SEMA5A, SEMA6A, SEMA6D, SEMA7A, TREM2, TYROBP
